abnormality of the lymph nodes
Homo sapiens, Harmonizome dataset HPO Gene-Disease Associations

A lymph node abnormality. (Human Phenotype Ontology, HP_0002733)

Link: http://compbio.charite.de/hpoweb/showterm?id=HP:0002733
Set type: phenotype
Association: gene-phenotype associations by mapping disease genes to disease phenotypes
Measurement: association by data aggregation

Genes (107):
- ABCA1 (ATP binding cassette subfamily A member 1)
- ACP5 (acid phosphatase 5, tartrate resistant)
- ADA (adenosine deaminase)
- AICDA (activation induced cytidine deaminase)
- APOA1 (apolipoprotein A1)
- APOE (apolipoprotein E)
- ATM (ATM serine/threonine kinase)
- BCL2 (BCL2 apoptosis regulator)
- BCL6 (BCL6 transcription repressor)
- BIRC3 (baculoviral IAP repeat containing 3)
- BRAF (B-Raf proto-oncogene, serine/threonine kinase)
- BTK (Bruton tyrosine kinase)
- C4A (complement C4A (Chido/Rodgers blood group))
- CASP10 (caspase 10)
- CASP8 (caspase 8)
- CCBE1 (collagen and calcium binding EGF domains 1)
- CCND1 (cyclin D1)
- CD19 (CD19 molecule)
- CD27 (CD27 molecule)
- CD40 (CD40 molecule)
- CD40LG (CD40 ligand)
- CD81 (CD81 molecule)
- CHD7 (chromodomain helicase DNA binding protein 7)
- CLCN7 (Cl-/H+ antiporter 7)
- CR2 (complement C3d receptor 2)
- CYBA (cytochrome b-245 alpha chain)
- CYBB (cytochrome b-245 beta chain)
- DCLRE1C (DNA cross-link repair 1C)
- DIS3L2 (DIS3 like 3'-5' exoribonuclease 2)
- DNASE1L3 (deoxyribonuclease 1L3)
- ELANE (elastase, neutrophil expressed)
- EWSR1 (EWS RNA binding protein 1)
- FAS (Fas cell surface death receptor)
- FASLG (Fas ligand)
- FAT4 (FAT atypical cadherin 4)
- FOXP1 (forkhead box P1)
- FOXP3 (forkhead box P3)
- GATA2 (GATA binding protein 2)
- H19 (H19 imprinted maternally expressed transcript)
- HLA-B (major histocompatibility complex, class I, B)
- HLA-DRB1 (major histocompatibility complex, class II, DR beta 1)
- ICOS (inducible T cell costimulator)
- IGHV4-34 (immunoglobulin heavy variable 4-34)
- IL10 (interleukin 10)
- IL12RB2 (interleukin 12 receptor subunit beta 2)
- IL23R (interleukin 23 receptor)
- IL2RA (interleukin 2 receptor subunit alpha)
- IL2RG (interleukin 2 receptor subunit gamma)
- IL6 (interleukin 6)
- IL7R (interleukin 7 receptor)
- IRF8 (interferon regulatory factor 8)
- ITK (IL2 inducible T cell kinase)
- JAK3 (Janus kinase 3)
- LCAT (lecithin-cholesterol acyltransferase)
- LEMD3 (LEM domain containing 3)
- LIG4 (DNA ligase 4)
- LRBA (LPS responsive beige-like anchor protein)
- LYST (lysosomal trafficking regulator)
- MALT1 (MALT1 paracaspase)
- MCM4 (minichromosome maintenance complex component 4)
- MEFV (MEFV innate immunity regulator, pyrin)
- MIF (macrophage migration inhibitory factor)
- MS4A1 (membrane spanning 4-domains A1)
- MVK (mevalonate kinase)
- MYD88 (MYD88 innate immune signal transduction adaptor)
- NCF1 (neutrophil cytosolic factor 1)
- NCF2 (neutrophil cytosolic factor 2)
- NCF4 (neutrophil cytosolic factor 4)
- NFKB2 (nuclear factor kappa B subunit 2)
- NOD2 (nucleotide binding oligomerization domain containing 2)
- NRAS (NRAS proto-oncogene, GTPase)
- PIK3CD (phosphatidylinositol-4,5-bisphosphate 3-kinase catalytic subunit delta)
- PNP (purine nucleoside phosphorylase)
- PORCN (porcupine O-acyltransferase)
- POU6F2 (POU class 6 homeobox 2)
- PRF1 (perforin 1)
- PRKCD (protein kinase C delta)
- PSMB8 (proteasome 20S subunit beta 8)
- PSTPIP1 (proline-serine-threonine phosphatase interacting protein 1)
- PTPN22 (protein tyrosine phosphatase non-receptor type 22)
- PTPRC (protein tyrosine phosphatase receptor type C)
- RAB27A (RAB27A, member RAS oncogene family)
- RAG1 (recombination activating 1)
- RAG2 (recombination activating 2)
- RBCK1 (RANBP2-type and C3HC4-type zinc finger containing 1)
- RHBDF2 (rhomboid 5 homolog 2)
- RMRP (RNA component of mitochondrial RNA processing endoribonuclease)
- SH2D1A (SH2 domain containing 1A)
- SLC29A3 (solute carrier family 29 member 3)
- SMPD1 (sphingomyelin phosphodiesterase 1)
- SNX10 (sorting nexin 10)
- SP110 (SP110 nuclear body protein)
- STAT4 (signal transducer and activator of transcription 4)
- STIM1 (stromal interaction molecule 1)
- TCIRG1 (T cell immune regulator 1, ATPase H+ transporting V0 subunit a3)
- TLR4 (toll like receptor 4)
- TNFRSF13B (TNF receptor superfamily member 13B)
- TNFRSF13C (TNF receptor superfamily member 13C)
- TNFSF11 (TNF superfamily member 11)
- TNFSF12 (TNF superfamily member 12)
- TRAC (T cell receptor alpha constant)
- TSC1 (TSC complex subunit 1)
- TSC2 (TSC complex subunit 2)
- UNG (uracil DNA glycosylase)
- VPS13A (vacuolar protein sorting 13 homolog A)
- WT1 (WT1 transcription factor)
- XIAP (X-linked inhibitor of apoptosis)
